Organism: Streptococcus pyogenes
Source: iModulonDB, dataset modulome
Method: independent component analysis of an RNA expression compendium
Expression variance explained: 1.03%

Member genes:
- rpmB (SP5448_01525): 50S ribosomal protein L28 [Translation, ribosomal structure and biogenesis]
- rpsT (SP5448_04880): 30S ribosomal protein S20 [Translation, ribosomal structure and biogenesis]
- rpsU (SP5448_06565): 30S ribosomal protein S21 [Translation, ribosomal structure and biogenesis]
- salA (SP5448_08315): lantibiotic salivaricin A [Function unknown]
- secE (SP5448_08880): preprotein translocase subunit SecE [Intracellular trafficking, secretion, and vesicular transport]

iModulon: Unc_7 iModulon
Category: Uncharacterized
